RAD21 (RAD21 cohesin complex component) (part 8 of 14)
Homo sapiens, GTRD 20.06

Method: at least one ChIP-seq meta-cluster of the factor in the promoter, -1000 to +100 bp from the transcription start site

Bound genes, continued:
ENSG00000181222, P4HB, CSMD1, RAB10, AC106795.2, MTF2, RNU6-302P, ENSG00000270739, TPI1P2, BABAM1, ENSG00000274760, ENSG00000235594, TUBB8B, PRICKLE3, DGKD, ZNF300, BAG6, RGS5, ARSK, CCDC14, FKTN, H2BC13, NEU1, TMEM51-AS2, RN7SL870P,
CIBAR1, PHLDA2, EXOSC2, RBMXL1, GALM, ZNF415, STARD4, XTBD1, SLC16A5, MYADM, ZCCHC10, LINC01287, MED15P9, BBS4, SERPINA1, NOSTRIN, ENSG00000237298, MCRIP1, AC092140.1, DUOX1, AC079915.1, TMEM65, SMTNL2, LINC01721, ITGB7,
ENSG00000235347, NHLRC1, AC008429.3, AL451069.2, AC002401.1, AC011462.4, ENSG00000257389, KCNA5, RN7SL404P, PAX1, ZNF606, RN7SL774P, SLC16A3, RN7SL321P, LINC03013, DNLZ, TMEM151B, FRG1JP, CLEC3B, ENSG00000183239, WDR5B-DT, ABCA17P, NEFL, HNRNPA1P34, JCHAIN,
ENSG00000232406, MIR517C, MIR877, PCDH11X, RPS13P2, SMIM20, LINC01354, ENSG00000224222, MYOC, PAPOLA, PLEKHA4, RASA4, HTR2A, MRPL27, RPP21, ALPK3, RNU6-1044P, AC012485.1, NTAN1P2, LOC100505985, RNU5F-4P, NUFIP1, BGN, ENSG00000261645, AC113189.1,
ENSG00000268620, RAB5C, RN7SKP1, TRMU, PDK4, TMEM14B, MRPS9-AS1, ENSG00000283010, AHCYL2, ENSG00000196433, ENSG00000241318, AP003472.2, GNG7, SHROOM1, SLC22A31, ENSG00000279554, MLC1, HES4, RNF7, MIR1202, ENSG00000253553, AKAP5, MOB3B, RPS15, GATA3,
SPRY2, PITX2, SHC1, LOC124900319, MIR4799, PPP1R3E, MT3, FKBP14, AC010883.1, ENSG00000259461, LEFTY3P, RN7SL563P, VMO1, POLR3D, C1orf50, LOC284798, ENSG00000282034, ADAMTS14, ENSG00000240103, TRAPPC12, CHROMR, AP001781.1, ENSG00000251591, PCMTD2, HECTD2,
MYBPC1, ENSG00000253832, GPR146, ZNF890P, LINC01551, ENSG00000235267, ARL17B, LINC01487, RNU4ATAC15P, ANO4, ENSG00000264644, TIAL1, ENSG00000249157, ENSG00000230428, TDRD3, DNAH8, ENSG00000211808, RAD51B, LINC03011, CCT6P1, ENSG00000273331, LRRC10B, RNU4-47P, ENSG00000265031, MON2,
RN7SL68P, TBC1D9, NIBAN1, LOC105374328, WFIKKN1, NKX2-3, SPACA9, CCL5, FAM120A, MYO9A, ENSG00000267299, AC067750.1, SMG1P1, CYB5D1, ZNF430, TCP11, RAB32, ZNF501, TGM3, ENSG00000271399, BACE2, ENSG00000276627, TMOD2, EI24P6, GKAP1,
SYNCRIPP1, ENSG00000258963, ENSG00000233860, RNU2-63P, ENSG00000172974, PKD1L1, CFL1, PLSCR2, FAAH, RAB38, RPL12P26, ZBTB6, PLBD2, GEMIN7, ZNF583, TIMP1, ENSG00000236616, WDPCP, SHC2, LINC01040, TTPA, ENSG00000270681, ENSG00000279881, ENSG00000279035, HNRNPK,
RPP25, TASOR2, RN7SL37P, LOC646548, ZNF691, FZD9, ENSG00000253771, CBR3, RN7SL700P, UBOX5, AL499627.1, RECQL, ENSG00000255539, RPSAP52, FAM185A, ENSG00000262879, RNA5SP107, TCIRG1, USF3, SLC35A1, BARD1, TTLL2, CAMKV, OR11L1, ENSG00000279167,
SPATA9, SNHG17, S100A3, ATP6V1G2-DDX39B, AP001160.2, PIEZO1, CNPY3, ENSG00000227038, BCL7C, RMI2, EDN1, ENSG00000229440, ENSG00000267303, ROMO1, ENSG00000271741, CNTD1, TRUB2, ENSG00000277602, AC005786.2, PCK1, IQSEC3P2, AC116634.1, LINC02272, ENSG00000229386, SQLE-DT,
TMEM231, CDK8, CHRNA9, LOC103344931, DYNC2I2, LILRP2, ENSG00000280137, ZNF878, AL049646.1, ENSG00000279205, AKR1B1, SNHG12, LINC02424, WASHC2C, RPS2P54, CNBD1, NKAPD1, LOC124902537, MCIDAS, TPK1, EIF4EBP1, HEATR1, STARD3, TMEM200B, ATP5MK,
CHRNB4, ENSG00000273030, RERG-AS1, XKR9, AC243960.1, NTS, GGA2, RNA5SP227, ENSG00000238008, ENSG00000258967, DCLK2, AL121759.2, DRC5, LINC00469, AC015911.9, MIR4674, GJC3, TMEM132E-DT, TK2, TRBV29OR9-2, SNORD13P3, TRBJ2-4, ENSG00000257513, CNOT2, RN7SL211P,
PLXNA4, BTG3, LINC01523, DGAT2L7P, ENSG00000226059, PFN1, XKR8, CENPI, ENSG00000232474, CGN, AP001021.2, AL035250.1, ENSG00000254456, AC024361.3, SSR1, LILRB1, AC012464.3, CYP2F1, ENSG00000226340, CHAT, SNX8, AC091588.1, MAPK1, LINC01924, CRCP,
SYCP2, LGALS9, ENSG00000269469, ZNF440, ENSG00000270654, AQP4-AS1, ENSG00000230992, AC079340.1, LONRF1, PKD1-AS1, ENSG00000224887, RAB40A, ADCY2, RN7SL353P, IGHVIII-26-1, VAT1L, PPP1R35, ENSG00000257060, IER3IP1, PLEKHB1, TMC5-AS1, AC079210.1, ZMAT3, SNAI3, CFAP45,
ENSG00000251427, ENSG00000260778, ENSG00000228007, KCNIP2, LOC124900183, SFI1, LOC124900243, ENSG00000213118, PKP4, LINC00523, ENSG00000279259, CEP162, LOC105377672, ENSG00000266086, AF111169.1, CYP46A1, DENND2A, ENSG00000257097, LOC124900229, AC136475.5, SHE, ENSG00000226468, SSBP2, ADGRF3, DOCK1,
ACSL1, AC103739.1, HOXA9, NOS3, WDR24, ENSG00000255966, EDRF1-DT, IGLVIV-53, PCMTD1, ENSG00000258973, GSTM2, AKR1C8, APLF, MIR3150BHG, CLEC4OP, AC022146.2, CCDC175, MOCS1, ABCC9, RPL34-DT, MCFD2-AS1, AL365184.1, ENSG00000234967, LINC02641, ENSG00000238045,
PLPP4, ENSG00000229291, AC008121.2, RPL26P29, PCHILR, ENSG00000266179, SCRN3, AC010223.1, GTF2I-AS1, IMMP2L, CREBZF, RNU6-696P, AL583856.2, AC010983.1, CEP250, GTF2F1, FBXL15, GTPBP6, ENSG00000275448, GOT1, SLC35F5, ATE1, ENSG00000253853, ENSG00000257852, LTB,
GCNT1, H2AX, RECQL5, EOLA2-DT, EZH2, ZBED4, RNU6-750P, PPP4R3B-DT, HSF4, MIR4706, RETSAT, TVP23A, ENSG00000270069, ENSG00000229766, ENSG00000279114, AC022211.1, SRPRB, MT2A, MSL3P1, TSPAN18, SHLD2, KCND3, ENSG00000261522, CFAP97P1, SLC60A1,
COL15A1, LOC124900285, AC091488.1, PHF13, KCTD20, ENSG00000268107, MIR1302-3, AL021878.2, RPL23AP12, NUCLEOLIN, DZIP1L, UBB, ENSG00000259848, VDAC1P13, D2HGDH, AC091167.5, ENSG00000260944, USP27X-DT, IGLV3-17, TRIM11-AS1, NIFKP3, WRAP53, ZCCHC18, SNORD24, CD19,
ENSG00000214067, RABGEF1P2, ENSG00000183055, AC012339.1, AC083806.3, ENSG00000230118, SMIM17, KRT18P27, GLIS3, MTNAP1, PIK3CA, CFHR4, AC091730.1, ENSG00000249669, RPL23AP66, PRAMENP, ENSG00000255122, PBXIP1, SCPEP1, ENSG00000230084, AC087627.1, MEGF11, CEP41, TRIM54, AKAP3,
UBL7, RNU6-64P, CD1D, ENSG00000273015, LOC124905349, DIDO1, DIMT1, ENSG00000215478, AC005154.4, TTC19, PTEN, RN7SKP253, RNU6-769P, AL359317.1, MTND5P30, H3C9P, AL360219.1, JPX, ENSG00000237747, AC092803.1, RALGPS1, ENSG00000226977, ZNF12, TMEM183AP5, B3GALT4,
PTPRD-DT, ENSG00000271361, MRPL3, RN7SKP15, AC091045.1, ACAA2, GNPNAT1, PCDHAC2, RN7SKP37, RN7SL357P, CNR1, ACSL3, AC133106.1, ENSG00000250354, CDV3, CPN1, NKILA, NFAT5, TBC1D3P1-DHX40P1, RNU4-78P, ENSG00000228933, MSANTD2-AS1, AC092687.2, RNU6ATAC, C8orf33,
TRIM71, LINC00846, STX3, ENSG00000223948, CEP164, MIR6069, AC009511.2, ENSG00000259424, PPP1R21, AC015727.1, ENSG00000272154, LINC00323, ENSG00000230022, SPEF1, ENSG00000254064, ENSG00000223505, H4C5, ENSG00000236711, ENSG00000182814, MKRN3, C19orf48P, MIR4692, TGILR, ENSG00000188086, AC037487.2,
ALOXE3, ROR1-AS1, FAM41C, ENSG00000170919, AP5M1, LINC00592, FGFR1OP2, ENSG00000235079, ENSG00000229358, RPL6P1, LOC124904116, PGLYRP2, KRT18P13, LINC01416, PCDHB10, POLR1G, EXTL1, P3H2-AS1, MNDA, UGGT2, PTBP2, SLC16A1P1, AL357140.2, VPS9D1-AS1, AC025946.1,
LINC02790, ENSG00000253237, MIR33A, AC016738.1, ENSG00000237379, ESPN, LINC02037, RN7SL424P, TTYH3, ENSG00000223436, AC020931.1, ENSG00000232743, AC006238.1, KCNG1, FMO6P, PSMD9, ENSG00000236056, AL445471.2, RUFY4, COXFA4, PIM1, LGI4, RN7SL35P, ENSG00000213561, CELSR3,
LINC02987, WNK4, RAB4A, BRWD3, RNU6-797P, AC124283.1, SLC25A3, EYA3, ZNF354A, ALDH1L1, RNA5SP86, EPSTI1, ENSG00000239969, ENSG00000239559, CSTF2T, SMBD1P, GPATCH2, MIR4435-1, MATK, MICB, ATAD3A, ENSG00000226668, ENSG00000224466, ARMC2, RPL24P2,
ENSG00000228703, Z99916.3, LINC02914, TMEM220-AS1, RNU6-1132P, PAM16, ZBTB35, CHD9NB, AL353801.3, NHSL3, IRF8, ATXN1L, DPY19L4P2, PSMD8, AP000873.3, BRAF, NPAS1, ENSG00000229694, MRPL38, ENSG00000252192, TMUB1, PLEKHG6, ENSG00000271028, ACSL6, CFAP300,
TMUB2, CCDC183-AS1, ARFGEF3, UQCC1, ENSG00000218748, MIR4466, OBSCN, SLC39A12, MIR3131, STYXL2, CCNA2, ENSG00000237027, RPL37AP2, HTRA4, RPL26L1-AS1, ENSG00000280683, ARL8A, ENSG00000224604, AC009039.1, CISH, ENSG00000258128, CADM2, TRMT9B, AC026688.2, LINC01018,
AC093152.1, MET, RPS7P11, RN7SL130P, ENSG00000259687, ENSG00000215512, MAGEL2, SH3GL2, ENSG00000279590, ENSG00000227854, DHRS4L1, RPL13AP22, ENSG00000243022, BLCAP, IRF1, RPL31P7, ENSG00000258924, MT-TL1, AP1AR, AC025575.2, LMX1A, ENSG00000254712, AC137579.2, COL24A1, RAD21L1,
EMG1-1, ENSG00000237672, FAM221A, HTR3E, DOK2, HCN3, ENSG00000201628, CMTR1, CNTNAP3C, GAL3ST1, TSC1, INMT-MINDY4, RTEL1-TNFRSF6B, ENSG00000227497, AXL, PRKCH-AS2, PIGO-AS1, EIF4G1, MIR548B, RANBP3-DT, ALDH18A1, RPL32P29, RTL8C, MOB2, CCDC180,
PSMB3P2, SEPTIN1, PIF1, FERMT3, AC009088.3, ENSG00000261094, RN7SL853P, SNX16, SPEG, RPL7AP5, THAP11, COX6CP18, ENSG00000259418, ENSG00000248884, SPAG5, BBOX1, FAM89A, BMERB1, ENSG00000250385, HEG1, ENSG00000259242, FIS1, SLC16A2, AC008735.2, GAD1,
ENSG00000271219, MMS19, RBMS3, B4GAT1, RNA5SP471, LRRC46, HS1BP3, C1QTNF3-AMACR, CELA2A, ST13P4, ENSG00000249986, GRN, GEMIN4, FAM180B, ENSG00000234042, GTF2H1, ENSG00000272969, LINC01443, CDKL4, CHST2, SAMD4A, DPEP1, MTFR1, ARMCX5-GPRASP2, ENSG00000258417,
EHHADH, RPS4Y1P1, ENSG00000244627, SAMD15, LOC124900530, AC053503.5, LYPLAL1, C5orf24, ZSWIM5, ENSG00000227857, SPOCK3, RBM24, ADAM1B, PRSS22, MAFA-AS1, LINC00943, TIFAB-AS1, RN7SKP286, RNU6-836P, DTYMK, ENSG00000264186, BHLHE40, HMGA2-AS1, CHILL1, NME9,
RNA5SP436, HIST2H2AA4, ABLIM3, LMOD2, ENSG00000220660, LRP4, RPS19, ENSG00000232208, DCHS1, AL121906.1, AP000356.1, MT-RNR2, SLC25A35, GGTLC1, ENSG00000267188, CEP135, TCF24, ANO2, AC137590.2, LOC642361, CSRNP1, SUMO2P19, MRGPRF-AS1, GTF2IRD1P1, ARHGEF11,
AGGF1P8, ENSG00000228948, NSUN6, AF001548.1, AC078880.2, RNU6ATAC42P, FETUB, MAGED2, PDLIM1P4, PLAAT4, EXOSC4, AC027277.2, RSAD2, LOC102723834, MT-ND2, ENSG00000225710, CXCR4, ENSG00000235579, ZNF608, SNORA80A, FAM157A, LOC105379178, LINC02240, THG1L, ZBTB32,
RNU6-625P, RPL4P6, UBE4B, DPY19L2, AC005856.1, AC091917.2, NDUFAF4, ZNF662, TSPAN19, ENSG00000277553, LOC105377329, SH3PXD2A-AS1, AC092807.3, ENSG00000257139, MIR4521, FUBP1, ENSG00000279125, ENSG00000241825, SCARNA10, PARK7P1, SLC25A1, RNF182, ARFIP1, ENSG00000217041, AC008676.1,
ENSG00000258120, TRIM69, SNRNP70, TSLIG2, PIP5K1C, AC074212.1, CTSC, TEX26-AS1, ENSG00000237590, CES4A, GCH1, HTRA3, RNU1-70P, ENSG00000278380, TRAV12-1, NKAPP1, ENSG00000213189, CDK14, SLC4A8, ENSG00000228816, TMTC1, RNA5SP60, FAM225B, ENSG00000266891, OTX2-AS1,
ENSG00000265257, RNU6-1196P, ENSG00000264404, ENSG00000234352, PMFBP1, CCDC102A, NDUFAF5, SDHB, AC018450.2, TIGD2, HABP4, GRHL3, ENSG00000255664, EDRF1, AC099684.3, SMURF2, ENSG00000259641, LOC124903398, H3-3A, LOC112268173, LRIG2, TDRD15, ENSG00000219993, AGPAT2, UBFD1,
FKBP11, ENSG00000276771, ENSG00000242828, POLR2B, EMX2OS, RN7SL380P, ENSG00000230068, AC113391.2, LINC01431, KHDRBS1, ING3, MIR7845, ENSG00000200895, OLA1P2, CSNK2B, IL9RP5, BX255923.1, HHIPL2, TGM2, ZNF717, LOC100128993, CRY1, EXD2, AC012511.1, KCTD11,
ACBD4, POP1, PCDHGB7, AL590822.2, ENSG00000279799, CBX3P2, AC063944.3, RPS6P19, PDPN, PASK, PHAF1, TEX9, ENSG00000260031, Z97653.1, LINC01664, SNHG16, AL136295.7, AL138831.1, PTPRA, MARCHF9, AP001208.1, RN7SL444P, ENSG00000231550, ANO6, EGFLAM-AS4,
EPHX3, TINCR, DPM1, MIR191, AL133342.1, RHBDD3, ENSG00000233268, RNA5SP38, SLF2, RNU6-440P, IL11, SLC16A6, KCNJ16, HAPLN2, TMEM45A, ENSG00000258285, RTN4RL1-AS1, RNU1-14P, LINC02226, CELA3A, CAMK1G, TM4SF18, PLXDC2, HNRNPA3P12, RN7SL668P,
MIR216A, RTKN, LINC01849, ENSG00000251461, WWC3, LINC02126, FAS, ENSG00000260729, HSD3B7, IGF2BP2, AC020743.3, TACC2, RNU4-83P, AUP1, AC091027.1, ENSG00000272931, BRD1, PIGZ, PRICKLE2-AS1, PGLYRP4, ALDH3A1, NACAP10, CZIB-DT, ENSG00000279429, RPS15AP29,
LINC00685, ENSG00000229534, LONP2, PRKAG1, ENSG00000230021, CCDC71, CEP85L, ENSG00000236327, LINC00305, LOC124904686, PSMC4, ENSG00000273171, CILK1, SDHA, MBTPS2, ANAPC16, THTPA, ROBO1, SERPINA7, STOX2, NCOA7, MIR6798, AL354984.1, AC027243.2, ENSG00000277288,
AC018761.4, DOCK3, LOC124900175, RPL5P24, FCRLA, KCNJ11, ENSG00000230039, ENSG00000234232, ENSG00000235064, AC008840.1, ENSG00000278919, ENSG00000271629, AC090753.1, USP14, ZNF747, RNU6-811P, CDC42P1, LIPA, TRPM6, ENSG00000253677, SLC10A5P1, MIR548V, ENSG00000283270, AC091891.1, ENSG00000235494,
RNU6-862P, ENSG00000263809, ENSG00000279366, LOC115308161, RPS2P57, NR1D2, ENSG00000267533, AC022144.1, SLC2A8, MRPL10, AL592431.1, TRIM49D2, THUMPD1, MIR6813, RNA5SP531, ENSG00000261549, MTND2P40, PSKH2, DMPK, AC009093.4, ARK2C, AC104237.2, RAB3D, AL161896.1, ADAMTS18,
AC034187.1, EDC4, POLR3DP1, EGFLAM-AS5, CNOT10-AS1, MRPS18A, ARPIN, ENSG00000225329, FAM24B, CAPRIN1, AL031670.1, ALDH4A1, ENSG00000276685, AC074099.1, ATXN3, HDAC8, ENSG00000234663, CDKN2C, TIMP2, ENSG00000238221, ENSG00000271047, MAP3K2-DT, SLC13A3, AC079031.2, GPR50-AS1,
ENSG00000254638, ENSG00000279005, RPS29P32, HELQ, KLHL27, TBCEL, STBD1P1, IGDCC4, RNF216P1, IGKV1-6, ENSG00000244283, C19orf44, ENSG00000271216, ENSG00000279977, CLDN16, CLPB, LACTB2, AC073487.1, LINC01336, AC004156.1, LINC02706, AC079336.4, TMX4, RPS29, AL353708.3,
PLA2G4F, NPAS2, LOC101929372, REL-DT, ENSG00000249740, OTX1, LOC101927253, CIAO2B, IDI2-AS1, ZDHHC1, UBR7, MIR210, ENSG00000248127, RPSAP71, AC087521.1, ENSG00000253633, ENSG00000237499, SLC35D1, LINC00242, APOBEC4, AC084082.1, RSPO2, SYT13, Z97198.1, PLEKHF2,
SLC30A10, ENSG00000269026, AC131212.1, SKA2, PCCA, ENSG00000236713, ATP6AP1-DT, SSX2IP, RGL4, HSDL2, ENSG00000279340, SYNC, FAM153A, HDAC1, UAP1L1, TMBIM6, ENSG00000235060, ENSG00000259827, AC244021.2, TSG101, STIM2, MTCP1, SSBP4, ENSG00000278875, ENSG00000230051,
MRPL1, CYYR1-AS1, RNA5SP251, RPS14P10, WIZ, ENSG00000273485, CYP2S1, LOC442497, CYTL1, AL360012.1, ENSG00000246263, LOC124900887, ENSG00000248878, AC007922.3, ENSG00000279071, WDFY4, ENPP4, ENSG00000271888, TMEM232, MPI, DCAF13, ENSG00000212555, ENSG00000259983, H2BC18, COA1,
LRRC47, WFS1, PRSS2, AC022098.2, ZNF672, INPP5E, ODAPH, CLSTN2-AS1, ZNF891, ENSG00000258224, ENSG00000263366, ADAM7, NRG4, TRAV26-1, ENSG00000249829, ENSG00000233975, RNU6-1055P, ARHGEF12, BMP6, ENSG00000231136, PCDH7, CDK6, SLC2A10, BACE1, ENSG00000230140,
FIP1L1, ENSG00000268067, ENSG00000214190, ENSG00000272104, SOCS7, LINC02171, MPP2, ID3, AL136115.1, TRD-AS1, AC018761.3, COX4I1, LOC124901409, ENSG00000226659, SF3B2, ENSG00000226161, ENSG00000229609, EBNA1BP2, ENSG00000198526, TUBB8P2, MC1R, AC020656.2, PIK3R5-DT, ZBTB8A, ENSG00000250651,
ENSG00000276828, ENSG00000227738, TMOD3, AC090559.2, SLC25A21, CYP4B1, ENSG00000271340, LMO1, LINC02189, ENSG00000259358, AL034374.1, RNU6-1105P, RNU6-649P, KRTCAP2, LSM8, ENSG00000254233, ENSG00000228404, PSCA, RPS2P30, SLC6A6, PAK5, ENSG00000276609, CIMIP5, RNU6-550P, DNAAF2,
RNU6-535P, ENSG00000275381, C19orf84, EIF2B1, RNU2-2, AC025271.3, RN7SL390P, LINC02356, ARHGAP19, LINC01347, ANKRD42, GNA12, LINC00607, ENSG00000249019, ENSG00000230834, LOC107985535, RUSC2, NODAL, NCK1, OLIG1, PLPP1, AC116913.1, ABCB5, RPS4XP16, ENSG00000279988,
ENSG00000256708, KLF16, ENSG00000213569, LOC100420254, TKTL1, WDR77, ENSG00000205100, AP006623.1, ADNP2, ENSG00000259171, KCNAB2, SLC16A8, GOLGA2P5, RAPH1, TBC1D8B, PIR, KCNS3, ENSG00000258675, ENSG00000260664, SRSF9, LINC01692, TRHR, SACK1A, HPCA, SYS1-DBNDD2,
RNY4P37, KRTAP4-6, ENSG00000271707, MAF1, ENSG00000213707, ENSG00000237130, ENSG00000254198, RPL15P20, APEH, ENSG00000254309, LINC01644, RNU6-171P, ENSG00000215177, RPLP1P13, SERINC2, NT5DC3, TOE1, ENSG00000267352, AC120024.1, POLA2, CCDC93, AC097451.1, BMPR1A, SPIN2P1, ENSG00000273009,
IPPK, ENSG00000279641, C10orf95-AS1, NEDD8-MDP1, SIPA1L1, ENSG00000256943, LINC01359, FLNA, RPL9P19, LGALS3BP, ENSG00000231529, B3GAT1-DT, OR56A5, ENSG00000234515, C5, NECTIN3, RNA5SP208, LOC105372725, AC016027.3, AC027288.1, ENO3, CARD8, DEPDC1-AS1, AL583804.1, IL7R,
PIP4P2, DOLK, C6orf15, ENSG00000222460, PDCD5, AC083841.2, LINC01541, AL357552.2, ENSG00000196390, AC011333.1, POMC, SERPINE2, LRRK2, H3P32, ECI1, RNU6-1081P, LINC02241, GLRX3, AC007656.2, SLC4A2, RNU6-190P, RPSAP51, ENSG00000233730, ZNF789, ENSG00000216775,
MIR3121, CHMP1B, BNIP3P17, MIR3918, EOLA1-DT, ACP7, HDGF, RRP12, PPP6C, ACAP3, ENSG00000235282, ENSG00000254554, ENSG00000213144, ENSG00000235997, RNU7-47P, KIF5C, MGP, ENSG00000250731, KIR3DL2, LOC101927377, Z99289.3, FKBPL, TAC1, AC073071.1, ENSG00000279093,
AC121761.2, LOC124900375, LINC01011, EPRS1, UBALD2, PIK3CA-DT, KIDINS220, RNU2-69P, RNU6-925P, IFT27, PRDX1, ENSG00000243925, ENSG00000269763, ENSG00000266910, TIE1, MEP1B, AC091096.1, AL353622.2, YIPF6, LRR1, LINC02357, NAPA, GM2AP2, AL008723.2, KRT13,
VPS33A, ENSG00000144455, ENSG00000234685, LINC02444, H2BP9, ENSG00000237945, RNF123, FAM174A-DT, LOC100422528, RNU6-430P, ENSG00000206120, ENSG00000224826, LOC105374042, ENSG00000276991, RPL31P51, SRP72, MCHR2, ENSG00000255371, UMOD, DDX12B, MIR4743, AC093249.2, ENSG00000282827, PDPR, LRRC37A11P,
KDM4B, SLC45A3, MIR4672, WWC2, RAI1, NKX6-1, PLA2G6, ENSG00000254635, LMAN1, CGAS, AC020980.1, AC096711.2, AC111182.1, MIR6814, AC103808.5, ENSG00000258809, TRIQK, CAMKMT, FMO3, ERMARD, MAOA, FAM111B, ENSG00000231694, ENSG00000281656, RABL6,
HOXA11-AS, LINC01121, KRT18P21, CNTNAP4, ENSG00000277766, ENSG00000250244, TEAD3, AL121987.1, CHD4, ENSG00000248616, LOC105371574, LOC729998, PLCD1, AC003101.2, RBM33-DT, ZSCAN20, LOC105377366, UPRT, LOC107986822, LOC124904585, BCHE, ENSG00000277072, MTFR2, CARMIL2, RPL3P4,
RP2, KLHL41, RNU6-643P, LOC124904434, ITGB8-AS1, ADH5P3, MKLN1-AS, EMC6, TEKT1, LINC00922, RNF126, ENSG00000280086, FOXRED1, ENSG00000232532, TNFRSF1A, LRRC51, TMEM39A, PRKN, ENSG00000246323, GLUD1, MIR3190, LOXL1-AS1, SOCS5P5, GHITM, PUDP,
NDE1P2, ENSG00000261553, KANSL3, MIR7-3HG, RNU6-660P, LRRC14, ZNF385C, TMEM183A, RPRD2, MIR6068, AC023510.1, AL021578.1, NDUFB1P2, MIR521-2, HDGFL3, RN7SL254P, C1orf54, LINC00343, ENSG00000275130, RPL3P13, NKIRAS2, ENSG00000280281, SACK1G, RNU6-1276P, HAUS5-DT,
UBE2E2-DT, AC009107.1, ENSG00000224897, PDCL2, PTCRA, ZSCAN25, SLC26A5, AP003355.2, ANKRD23, HMGXB4, ENSG00000238041, AL109930.1, PRDM8, AC004477.3, BDH2, ANKRD20A8P, AC016586.1, ENSG00000213489, AP000864.1, GRB2, TAFA5, MPND, ENSG00000181227, SLC36A1, ENSG00000253919,
SYNJ1, SLC35G2, CNTFR, DTL, IGHV5-51, ENSG00000225447, ENSG00000261723, AC015726.2, RAMP2, ELOVL1, ENSG00000224187, PLOD1, ENSG00000228485, SAT1, RNU1-75P, MTCO1P38, RNA5SP237, AC009145.2, AL049780.2, MYL3, ENSG00000272617, EFNA2, MT-TT, CUL4B, AF111167.1,
CEBPG, RNU6-969P, ENSG00000224167, AC019103.1, MIR7155, LINC02154, TMEM26-AS1, TMEM163, PAWRP1, MAPRE3, C4orf36, PTX3, IGHV1-24, CDCA7L, AL136982.7, COP1, TLCD5, TMEM87A, DARS1-AS1, ARHGAP12, CHRNA6, SEMA3C, ENSG00000276470, POU2AF3, ENSG00000205622,
DDX54, ZNF546, ENSG00000187653, ENSG00000264668, SBDSP1, GTF3C1, AFG3L2, KLF7, EIF1, TBX10, SNORD28, KLKB1, AP002770.1, ENSG00000283198, DNAJB14, RPS2P5, RAE1, ENSG00000229400, AL049796.1, NDST2, RN7SL393P, DCAF17, AL583722.1, TMEM132E, GPR89P,
LINC02231, ENSG00000259251, CDH11, AL162311.3, RPL3P9, AL360268.2, LINC02982, CELF6, WASHC2A, LINC02540, LETM1, AC009570.1, TTC6, EPS15, MKRN1, USP47, ENSG00000270322, AC022113.1, ZPR1, FANCD2P2, HRH1, AC092142.2, MARS1, RIC3-DT, MMRN1,
NEU3, TNNT3, ENSG00000253799, PRSS51, RNU1-77P, ZFTRAF1, RNU6-169P, GFI1, FST, KC877392.1, AL121761.1, ENSG00000229167, LOC100419092, KBTBD3, RABGAP1L-DT, PDIA5, YTHDF1, ENSG00000231188, ENSG00000267990, ENSG00000236939, AC015871.4, ENSG00000272195, ZNF43, GATC, LINC01152,
ENSG00000255507, ZNF474, AC084030.1, ITPKC, ENSG00000250038, ENSG00000225392, RAP1GAP2-AS1, LOC124903037, AL358473.1, EOLA1, RAB33A, JTBP1, RPL37, DGAT2-DT, SOX17, CXXC5, AKR1C2, ENSG00000258411, CYP2C58P, EXOC2, ENSG00000256948, ENSG00000236658, ENSG00000269037, LINC01682, LOC124900462,
LIG3, ENSG00000230695, FBLN7, LOC100420011, AC015909.3, EHF, TRAC, AL663074.1, PRRC1, MIR548AR, ENSG00000253577, STRIP2, POLR3GL, HGSNAT, LPIN1, IPO13, ENSG00000266149, H3C11, ENSG00000256151, CST3, TMT1B, AL121890.3, TRAV31, ZYG11B, GOLGA3,
ENSG00000273155, ZNF75D, ENSG00000279133, ENSG00000251112, ENSG00000231894, GBX2, PSMG4, ENSG00000252011, AC117386.2, CTDSPL, EGLN3, ENSG00000274601, SYNPO2, FARS2-AS2, UGT1A6, LEF1-AS1, JMJD1C-AS1, MYMK, TOX3, KDM4D, ZCRB1, ENSG00000256211, COL6A2, NQO1, RTN4RL1,
POFUT2, AL034349.1, LINC03133, ENSG00000105988, ENSG00000259669, SAP18, NOB1, ENSG00000214890, Z99916.1, ELMO3, AC104170.2, MIR302C, TCERG1, TEX51, AL450263.1, PHYKPL, ENSG00000214807, RN7SKP204, LRRC28, AL583839.1, ENSG00000264116, CPB2, ENSG00000278041, TTC31, ASPN,
PELO, DCTN1, UTP3, RPUSD4, TTC23L-AS1, HSPBAP1, ZSCAN2, CYP3A7, IL15RA, SNORA67, ECHDC3, LOC100420879, SLC9A2, BZW1-AS1, MIR490, LOC124903670, ENSG00000230323, XK, MAP3K1, PIGF, SRPRA, ENSG00000260081, PMPCA, RBM15B, RNA5SP19,
ZFAND4, ENSG00000268267, FLVCR2, ATP2C1, KANK2, UBE2D3P3, AL592071.1, TMEM238L, ENSG00000279326, ENSG00000255222, SLC2A3, LINC01164, KCNH1, POLR2J4, RMND1, TRMO, BICD2, UROC1, BNIP2, NUP50, SLC6A11, AC114271.1, AL008718.2, RSF1, GORAB,
AL135937.1, TGIF2-RAB5IF, XIAPP1, hsa-mir-423, YTHDC2, ENSG00000256898, AC134775.1, AL445237.1, UBAP2, RN7SKP193, ENSG00000230046, GTF2A1, ENSG00000213875, PRR4, RPL23AP28, CA15P1, ENSG00000125695, HEATR3, AC078929.1, HECTD4, IPO9-AS1, HOXB-AS4, RPL31P59, LOC100533997, LINC01526,
HBM, ENSG00000268163, ENSG00000255342, CETN1, LRATD1, ENSG00000267905, ENSG00000234607, H3P18, C1orf21, C4orf54, WNK1, ENSG00000259864, ENSG00000229457, ENSG00000227653, EXOSC3, ENSG00000261039, CFAP69P1, MIR3664, RBP7, ZNF382, PDHB, ZNF658, RNA5SP54, LHCGR, LOC124903629,
PGM5P3-AS1, EMC2, ENSG00000251583, BCL2L2, LINC02980, ENSG00000282668, ENSG00000267618, ENSG00000224493, ENSG00000236818, LOC100419977, LINC02855, ACTR3C, AMN1, LINC00681, RN7SL488P, MIR4269, AKAP6, AL627230.4, GOLM2, AL356489.2, GNAS, SLC25A30, LINC02563, LRRC19, RNA5SP486,
RHBG, MIR602, KRTAP12-3, RPL6P21, DNPEP, LOC100287856, AQP8, ZNF793-AS1, ATG14, LOC124902752, ENSG00000215094, AC026462.2, ATP5F1A, ENSG00000250564, MIR320A, CORIN, MAP3K3, C1orf185, ENSG00000230832, AC022211.3, COXFA4L3, AC007314.1, DENND2C, LOC124904498, CCDC51,
SLC2A13, ETFBKMT, RNA5SP179, HSD17B10, AL603839.2, SAMTOR, EPN3, BNIP3P9, ODF1, AC090164.2, TMEM69, WAS, RNU6-1084P, LINC01686, CHSY3, AMOT, OR51T1, KCNK5, C8orf34, AC018953.1, GHET1, CDIN1, TMEM273, ZNRF3, COMMD6,
PCDHGA7, ENSG00000242737, ZNF341-AS1, SLC71A3P, TMEM125, ENSG00000261316, IFRD2, AC244394.2, ENSG00000221961, UGT8, ENSG00000225022, DSN1, LY6K, ENSG00000279858, ENSG00000258999, ENSG00000280320, MED28P2, CDK12, SPEN, DLST, P2RY13, BIRC7, LNC-LBCS, ENSG00000268758, AC008073.1,
ENSG00000283224, CCDC142, RHBDF1, AL137246.2, DRG1, SZT2-AS1, FLI1, ENSG00000243531, WFDC6, SLC16A12-AS1, SIRAL1, CCNL2, AC103739.2, RGS18, LINC01429, ENSG00000251204, AC002059.1, RAB3GAP2, ENSG00000231665, ENSG00000261620, FOXE1, DNAH11, ENSG00000233396, ENSG00000279748, PENK-AS1,
AC091271.1, ENSG00000279841, NFE2, AC130324.1, AL391497.1, ENSG00000258960, LINC01145, CLU, SAXO5, AC026785.3, MTR, ENSG00000219575, BCAS2, MYO10, RAB27B, AL031705.1, AC019197.1, NEK4P2, ENSG00000237606, KRT223P, WDR5B, ENSG00000201458, AC027702.1, ENSG00000283528, ENSG00000279520,
LOC105371335, TLX3, AC127496.5, LOC101928994, RN7SL454P, CYP51A1-AS1, NAP1L1, LINC01817, ENSG00000261612, NNAT, MIR4734, PLA2G4A, PRC1-AS1, LOC100505942, LRRTM4, CYP27B1, ENSG00000226205, BEGAIN, DDIAS, MIR4288, UGT2B15, FBXL18, MIR6131, OGFRL1, ENSG00000258570,
OSBPL6, UTP4, CLDN14, SCN3A, ENSG00000261868, TCF7, PGA3, ATP5PO, GTF3C3, CNTN6, GSN-AS1, GPS2, ZBED8L, AC104825.1, H3P9, PRDX5, SLC41A1, AC008517.1, XKR6, AP003174.2, TP53BP1, PDLIM1, AC007556.1, TBC1D5, TXNRD2,
SNORA4, ENSG00000232024, ENSG00000280138, FRS3, KLHL4, GMFB, AC092725.1, AC106028.3, RNU1-7P, CUBN, ACAD9, AL355297.2, ELAPOR1, ENSG00000270378, AL133299.1, ENSG00000283390, FEV, ENSG00000268742, AL022329.2, MIR3621, STRCP1, ENSG00000234690, LINC02002, OTOP1P1, ENSG00000270927,
GPRC5C, ALKAL2, HSPH1, ENSG00000255807, DRAM2, SPATA4, EIF2B4, ENSG00000267456, AC008906.1, ENSG00000244062, ENSG00000227176, AC109464.1, ENSG00000279284, ENSG00000271474, CCDC172, ENSG00000264373, AC098614.1, AC012254.1, AC020663.3, C6orf62, GYG2, RNU6-1029P, KHDC1-AS1, PHF24, ZNF239,
AL158147.1, GPR132, VNN1, SMNDC1, PNLIPRP2, PPIAP51, LINC00707, TMEM123-DT, OR4D11, AC007423.1, IWS1, LMBR1, AC020658.4, PLPBP, SLC38A11, SCAPER, ENSG00000234925, FAM242D, CERS2, ENSG00000232480, MKNK2, SLC36A4, ENSG00000232983, ENSG00000282728, RBKS,
AL031280.1, ENSG00000260000, KYNU, SLC1A3-AS1, SAA2-SAA4, ENSG00000241416, SNORD37, LINC00454, ENSG00000229282, PVT1, BX284668.6, ZIM2-AS1, PACRG-AS3, ENSG00000279753, MST1R, SLC12A2-DT, DNAH10, KIF23, ENSG00000214369, SLCO1A2, AC020661.4, DENND6A-DT, LINC02954, LINC00680, TBC1D15,
GBP1, ABCA11P, RIMS3, SENP1, SSX5, WDR5, CDAN1, ENSG00000272933, PEPD, ENSG00000267642, LINC02882, Z99289.2, ENSG00000261970, ENSG00000278998, PLXNC1-AS1, ENSG00000251450, FAM151AP1, AC005154.3, TATDN2, PRIM2, THAP5, NHSL2, IGHV1OR15-9, AL078645.1, FAHD2A,
RPL34P5, ENSG00000231980, FPGS, ENSG00000232142, KRT18P23, GCSHP2, ARL6IP5, RPL27P8, PAQR4, SLC35F4, LOC124900240, LUZP4P1, AL135999.3, ALDH1A3, ENSG00000233609, C1orf141, RBM12, AL109933.1, AC005921.2, ENSG00000258959, DENND10, SNX4, KIF22, FRA10AC1, ENSG00000226314,
KTN1, TACR3, ENSG00000279090, AC016382.1, HGF, WDR31, AC012456.2, TAF10, PGM2L1, RPS27, BBS7-DT, ENSG00000227077, ENSG00000213174, ASS1P7, DAZL, LINC02377, DMRTA2, SCAMP4, GSTM3, KIAA1671, ELF5, SLC39A14, LOC124900188, UBE2K, EYS,
PCDHB3, PAXIP1-DT, AC077690.1, ENSG00000196656, VSIG2, MT-CYB, SPICE1, TPSG1, HERPUD1, AC127496.4, LEAP2, XPO4, LINC02199, AHSA2P, ENSG00000249599, AP000919.4, RNU6-287P, DLD, ORC3, PORCN-DT, ENSG00000260036, ENSG00000228976, ENSG00000249206, GIMAP1-GIMAP5, MIR8058,
ENSG00000231856, RNA5SP294, AC104779.1, ZNF623, SLC27A5, ETFRF1, ENSG00000272911, ENSG00000229367, DAD1, DUBR, ENSG00000268823, RPL22, EHBP1, SULT2A1, LINC03234, ART5, AC073283.2, ENSG00000213653, ENSG00000261575, RNF181, CORO1A, OR2L6P, SMCO2, LINC03057, SRD5A2,
AP001372.1, LMX1B, NGF-AS1, B4GALNT4, ENSG00000226142, SNAPC2, LOC102724684, ENSG00000225356, ASB2, LOC124904039, ENSG00000258565, DELEC1, Z97652.1, CCDC66, ENSG00000223749, FAM184A, EFCAB12, HBS1L, ENSG00000264281, RUSF1, AC024270.2, CHCHD4, H3P19, RN7SKP12, CFAP20DC,
RN7SL704P, ENSG00000227295, ENSG00000232380, VASP, ENSG00000236779, SLC40A1, SNRPGP18, ENSG00000259099, RNF157-AS1, CCT8, G2E3-AS1, STIP1, CYP4F26P, CYB561D1, RPL13AP27, PLBD1, TBCK, TFR2, CD34, AC005753.1, FAR1, AP000936.1, TYRO3, ZNF597, NPM3,
TRAV12-3, TLX1NB, MIMS2, MALT1, ENSG00000266865, LOC105375781, ZNF230, ENSG00000227438, CCDC150, AL133260.2, CYB561, CD248, TADA1, TM4SF19, ENSG00000240790, ENSG00000272888, MOCS2, THNSL2, BAD, DDX17, LUC7L, SLC48A1, ENSG00000232167, INSM1, ENSG00000231503
